Disease: spermatogenic failure 50
Species: Danio rerio
Database: Alliance of Genome Resources disease annotations
Description: A spermatogenic failure that is characterized by azoospermia resulting from meiotic arrest at prophase I that has material basis in homozygous or compound heterozygous mutation in the XRCC2 gene on chromosome 7q36.1.
Identifier: DOID:0112272
Synonyms: SPGF50
Parent terms: is a autosomal recessive disease; is a spermatogenic failure; is a azoospermia
Evidence codes: IEA electronic annotation

Associated genes (1):
- xrcc2 (X-ray repair complementing 2): implicated via orthology, IEA based on XRCC2 (Hsa)
